Relations of Homo sapiens PCDHGA5 in MSigDB transcription factor motif sets, through Pathway Commons

PCDHGA5 has its expression controlled by FOXF2; GATA4; SPI1; ZEB1.